MP:0003888 liver hemorrhage
Mus musculus, Enrichr library MGI Mammalian Phenotype 2017

Set type: genes associated with a phenotype

Genes (27):
Abcb4, Adm, Ccr2, Ctnnb1, Cxcl12, Faim, Fes, Fga, Fkbp1a, Gys1, Ikbkb, Ikbkg, Krt8, Lif, Lmf1, Map2k4, Mrtfb, Pilra, Prdx6, Ptk2, Ramp2, Rb1cc1, Tab2, Tbk1, Tdg,
Tll1, Tnnt3
